GO0010494 cytoplasmic stress granule
Mus musculus, miEAA, miRWalk GO mature

microRNAs (20):
- mmu-miR-30a-3p
- mmu-miR-340-5p
- mmu-miR-30e-5p
- mmu-miR-19b-3p
- mmu-miR-758-3p
- mmu-miR-7b-5p
- mmu-let-7a-5p
- mmu-miR-425-5p
- mmu-miR-541-5p
- mmu-miR-29a-3p
- mmu-miR-223-3p
- mmu-miR-125b-5p
- mmu-miR-451a
- mmu-miR-134-5p
- mmu-miR-216a-5p
- mmu-let-7c-5p
- mmu-miR-34b-5p
- mmu-miR-149-5p
- mmu-miR-362-5p
- mmu-let-7b-5p
